Organism: Gallus gallus
Source: miRDB v6.0
Method: targets predicted by MirTarget, scored from 50 to 100; a score above 80 is most likely real

Predicted targets, score 80 to 90 (56):
- ADAMTS5 (ADAM metallopeptidase with thrombospondin type 1 motif 5)
- AFF1 (AF4/FMR2 family member 1)
- ANKFY1 (ankyrin repeat and FYVE domain containing 1)
- ANKRD9 (ankyrin repeat domain 9)
- ANO6 (anoctamin 6)
- ARL4A (ADP ribosylation factor like GTPase 4A)
- ARMH4 (armadillo like helical domain containing 4)
- BACH1 (BTB domain and CNC homolog 1)
- BIRC2 (baculoviral IAP repeat containing 2)
- BRD3 (bromodomain containing 3)
- CACNA2D1 (calcium voltage-gated channel auxiliary subunit alpha2delta 1)
- CLIP1 (CAP-Gly domain containing linker protein 1)
- CNOT6 (CCR4-NOT transcription complex subunit 6)
- CSGALNACT2 (chondroitin sulfate N-acetylgalactosaminyltransferase 2)
- CSPG4B (chondroitin sulfate proteoglycan 4B)
- DACH1 (dachshund family transcription factor 1)
- DNAJC21 (DnaJ heat shock protein family (Hsp40) member C21)
- DPH5 (diphthamide biosynthesis 5)
- ERBB4 (erb-b2 receptor tyrosine kinase 4)
- FARP2 (FERM, ARH/RhoGEF and pleckstrin domain protein 2)
- FEM1C (fem-1 homolog C)
- IGDCC3 (immunoglobulin superfamily DCC subclass member 3)
- ITGB3BP (integrin subunit beta 3 binding protein)
- ITPK1 (inositol-tetrakisphosphate 1-kinase)
- JAML (junction adhesion molecule like)
- KANK1 (KN motif and ankyrin repeat domains 1)
- KLHL41 (kelch like family member 41)
- KSR1 (kinase suppressor of ras 1)
- LIN9 (lin-9 DREAM MuvB core complex component)
- LOC101752260 (uncharacterized LOC101752260)
- LOC769510 (uncharacterized LOC769510)
- LSM14A (LSM14A, mRNA processing body assembly factor)
- LYPLA1 (lysophospholipase 1)
- MANSC4 (MANSC domain containing 4)
- MAP3K9 (mitogen-activated protein kinase kinase kinase 9)
- MAST4 (microtubule associated serine/threonine kinase family member 4)
- MIF4GD (MIF4G domain containing)
- PANK4 (pantothenate kinase 4)
- PLPPR4 (phospholipid phosphatase related 4)
- RASSF2 (Ras association domain family member 2)
- RELN (reelin)
- RETREG3 (reticulophagy regulator family member 3)
- RNF38 (ring finger protein 38)
- RPRD1B (regulation of nuclear pre-mRNA domain containing 1B)
- SLC7A5 (solute carrier family 7 member 5)
- SNCAIP (synuclein alpha interacting protein)
- SOS2 (SOS Ras/Rho guanine nucleotide exchange factor 2)
- SOX12 (SRY-box 12)
- STAG1 (stromal antigen 1)
- STRN (striatin)
- SYNJ2BP (synaptojanin 2 binding protein)
- THAP1 (THAP domain containing 1)
- TMEM47 (transmembrane protein 47)
- UBE2H (ubiquitin conjugating enzyme E2 H)
- UQCC1 (ubiquinol-cytochrome c reductase complex assembly factor 1)
- WISP2 (WNT1 inducible signaling pathway protein 2)

Predicted targets, score 90 to 100 (27):
AEBP2, ANKRD28, ANKRD44, CNRIP1, CRHBP, DESI2, GTPBP1, JMJD6, KAT6B, KDELR2, KLF12, KMT5B, LOC101749460, MAP3K13, MIER3, NEUROD1, NFIB, NSMF, PAPD5, PPARGC1A, PUM1, THYN1, TJP1, TNFRSF13B, TSPAN2,
WWC1, ZRANB1

Transcript models since retired from RefSeq, score 80 or more (43):
- NM_204666
- XM_004938067
- XM_004941098
- XM_015275228
- XM_015277147
- XM_015277148
- XM_015277149
- XM_015277150
- XM_015277151
- XM_015277153
- XM_015277154
- XM_015277155
- XM_015277156
- XM_015277159
- XM_015277581
- XM_015278976
- XM_015278977
- XM_015278979
- XM_015278981
- XM_015280077
- XM_015280079
- XM_015280081
- XM_015280082
- XM_015281140
- XM_015281142
- XM_015281735
- XM_015281736
- XM_015282693
- XM_015282980
- XM_015283456
- XM_015286823
- XM_015288201
- XM_015288202
- XM_015288302
- XM_015288303
- XM_015289059
- XM_015293591
- XM_015294250
- XM_015294808
- XM_015296562
- XM_015298224
- XM_420549
- XM_421038

microRNA: gga-miR-1701
